# MASA syndrome

Organism: Homo sapiens
Source: DISEASES (Jensen lab), knowledge channel; confidence from 1 to 5

A hereditary spastic paraplegia that is characterized by hydrocephalus, spasticity of the lower limbs, adducted thumbs, aphasia, seizures, agenesis of the corpus callosum and intellectual disability in the mild to moderate range.

Genes annotated directly (1):
- L1CAM (L1 cell adhesion molecule): confidence 5, MedlinePlus

Identifier: DOID:0060246
Synonyms: adducted thumb with mental retardation; clasped thumb and mental retardation; congenital clasped thumb with mental retardation; Crash syndrome; Gareis-Mason syndrome; hereditary spastic paraplegia 1
Parent terms: is a X-linked recessive disease; is a intellectual disability; is a syndrome; is a hereditary spastic paraplegia
